H3K79me2_A549_hg19_1 (part 1 of 2)
Homo sapiens, Harmonizome dataset ENCODE Histone Modification Site Profiles

Set type: histone modification site profile
Association: gene-histone modification site profile associations by modification of histone near gene in cell line
Measurement: histone DNA-binding by ChIP-seq

Genes (3981):
AAAS, AACS, AAMP, AARS2, ABCA1, ABCA15P, ABCA17P, ABCA3, ABCB6, ABCB7, ABCB8, ABCC10, ABCC5, ABCD4, ABCF2, ABHD11, ABHD15, ABHD17A, ABHD18, ABHD3, ABHD5, ABHD6, ABITRAM, ABLIM1, ABRACL,
ABRAXAS1, ABT1, ABTB1, ACAA1, ACAA2, ACACA, ACAD10, ACAD8, ACADS, ACADVL, ACAP3, ACCS, ACD, ACER2, ACKR3, ACO1, ACOT2, ACOT7, ACOT8, ACOX1, ACP2, ACSF2, ACSS1, ACTA2, ACTB,
ACTG1, ACTN3, ACTR10, ACTR3B, ACTR5, ACTR6, ACTR8, ACY1, ACYP2, ADA, ADAM15, ADAM19, ADAMTS10, ADAMTS12, ADAMTS13, ADAT1, ADAT2, ADCK1, ADCK5, ADCY3, ADCY6, ADGRB2, ADGRF4, ADGRG2, ADHFE1,
ADI1, ADORA2B, ADPRS, ADRB1, AFG1L, AFMID, AGA, AGBL5, AGK, AGMAT, AGO1, AGO4, AGPAT1, AGPAT4, AGTRAP, AHCYL2, AIG1, AIP, AIRIM, AK1, AK8, AK9, AKAP5, AKAP7, AKAP8,
AKIP1, AKNAD1, AKR1A1, AKR1B15, AKR7A2, AKT1S1, AKTIP, ALAD, ALAS1, ALDH16A1, ALDH1A3, ALDH3A1, ALDH6A1, ALDH7A1, ALDH9A1, ALDOA, ALG1, ALG10, ALG10B, ALG11, ALG12, ALG13, ALG14, ALG2, ALG3,
ALG6, ALG8, ALG9, ALKBH2, ALKBH3, ALKBH4, ALKBH6, ALKBH8, ALPK1, ALYREF, AMACR, AMDHD2, AMN1, AMZ2, AMZ2P1, ANAPC1, ANAPC11, ANAPC2, ANG, ANGEL1, ANGPTL4, ANGPTL5, ANKAR, ANKEF1, ANKRD13A,
ANKRD18A, ANKRD18B, ANKRD2, ANKRD24, ANKRD26, ANKRD29, ANKRD30BL, ANKRD36, ANKRD36B, ANKRD39, ANKRD9, ANKS1A, ANKS3, ANKZF1, ANO5, ANTKMT, ANXA2R, ANXA6, AOC2, AP1G2, AP1S1, AP1S2, AP2A1, AP4B1, AP4E1,
APBA2, APBA3, APBB3, APEH, APEX1, APEX2, APH1A, APH1B, APLF, APOBEC3C, APOL2, APOL6, AQP11, ARAP3, ARB2A, AREG, ARFIP2, ARFRP1, ARGFXP2, ARHGAP1, ARHGAP11B, ARHGAP19, ARHGAP19-SLIT1, ARHGAP27, ARHGAP35,
ARHGAP4, ARHGEF10L, ARHGEF17, ARHGEF40, ARID3A, ARID3B, ARL1, ARL15, ARL2, ARL2-SNX15, ARL2BP, ARL4D, ARL6, ARL6IP4, ARL6IP5, ARMC2, ARMC5, ARMC6, ARMC9, ARMCX3, ARMCX6, ARPC4, ARPC4-TTLL3, ARRB2, ARRDC2,
ARSA, ARSB, ARSI, ARV1, ASB13, ASB16-AS1, ASB8, ASCC2, ASF1B, ASL, ASMT, ASNS, ASPHD1, ASPNAT, ASPSCR1, ASTE1, ATAD3A, ATF6B, ATF7IP2, ATG10, ATG16L2, ATG2A, ATG2B, ATG4A, ATG4C,
ATG4D, ATG9A, ATOSA, ATOSB, ATP13A1, ATP1A1-AS1, ATP23, ATP2A2, ATP2B4, ATP5F1A, ATP5F1D, ATP5F1E, ATP5IF1, ATP5MC1, ATP5ME, ATP5MK, ATP5PB, ATP5PD, ATP6AP1, ATP6V0A2, ATP6V0E2, ATP6V1A, ATP6V1E1, ATP6V1F, ATP6V1G2,
ATP7A, ATP7B, ATP8B2, ATP9A, ATP9B, ATPAF1, ATPAF2, ATXN1L, ATXN7L3, AUP1, AURKAIP1, AVEN, B2M, B4GALNT1, B4GALNT4, B4GALT2, B4GALT3, B4GALT7, B9D1, BABAM1, BAD, BAHCC1, BAIAP2L2, BAK1, BANF1,
BAP1, BATF3, BBC3, BBLN, BBOF1, BBS1, BBS10, BBS12, BBS2, BBS4, BBS7, BCAM, BCAP29, BCAS1, BCAS2, BCAS4, BCAT1, BCAT2, BCDIN3D, BCKDHA, BCKDHB, BCKDK, BCL2L13, BCL7A, BCL7C,
BCLAF3, BCRP2, BCS1L, BDKRB2, BECN1, BEND3, BET1L, BEX3, BIVM-ERCC5, BLMH, BLOC1S1, BLOC1S1-RDH5, BLOC1S3, BLOC1S4, BLOC1S5, BLOC1S5-TXNDC5, BLOC1S6, BLVRB, BMP4, BMPER, BMS1P4, BNIP1, BOK, BOK-AS1, BOLA1,
BOLA3, BOLA3-DT, BORCS5, BORCS6, BORCS7, BORCS7-ASMT, BORCS8, BORCS8-MEF2B, BPHL, BPNT1, BRAP, BRAT1, BRCA1, BRCA2, BRCC3, BRD3OS, BRF2, BRIP1, BRME1, BRMS1, BRMS1L, BSDC1, BTBD19, BTBD9, BTG2,
BTN2A1, C10orf88, C10orf95, C11orf68, C11orf86, C12orf43, C12orf57, C16orf95, C17orf58, C18ORF21, C18orf32, C18orf54, C19orf25, C19orf33, C19orf44, C19orf47, C19orf53, C1orf122, C1orf220, C1orf50, C1orf52, C1orf53, C1orf74, C1QTNF6, C1RL,
C1RL-AS1, C20orf96, C22orf23, C22orf39, C2CD2L, C2orf42, C2orf76, C3orf18, C3orf52, C4orf46, C5orf22, C5orf34, C6orf120, C6orf89, C7orf25, C8orf33, C8orf58, C9orf163, C9orf40, C9orf43, C9orf72, C9orf78, C9orf85, CAB39L, CABYR,
CACNB1, CACNG4, CACNG6, CACTIN, CALCOCO2, CALR3, CAMK1, CAMTA2, CAPNS1, CARD6, CARD8, CARD8-AS1, CARF, CARINH, CARMIL1, CARS2, CASKIN2, CASP10, CASP6, CAT, CAVIN3, CBFA2T2, CBR1, CBR3, CBS,
CBX2, CBX8, CBY1, CC2D1A, CC2D1B, CC2D2B, CCDC102A, CCDC112, CCDC117, CCDC124, CCDC134, CCDC137, CCDC138, CCDC142, CCDC159, CCDC167, CCDC198, CCDC22, CCDC28A, CCDC32, CCDC57, CCDC59, CCDC61, CCDC66, CCDC68,
CCDC7, CCDC71, CCDC71L, CCDC82, CCDC87, CCDC9, CCDC9B, CCL2, CCL20, CCN1, CCN2, CCNDBP1, CCNE1, CCNJ, CCNL2, CCNO, CCNQ, CCPG1, CCS, CCT6A2P, CCT6A3P, CCT6B, CCZ1, CCZ1B, CD24,
CD320, CD38, CD55, CD63, CDA, CDADC1, CDAN1, CDC14A, CDC14B, CDC16, CDC25C, CDC40, CDC42SE1, CDC5L, CDC7, CDCA3, CDCA8, CDIPT, CDK10, CDK11A, CDK11B, CDK2, CDK2AP2, CDK5RAP3, CDKAL1,
CDKL1, CDKL3, CDPF1, CENATAC, CENPH, CENPI, CENPL, CENPQ, CEP104, CEP112, CEP126, CEP131, CEP162, CEP164, CEP43, CEP57, CEP70, CEP76, CEP78, CEP83, CEP89, CEP97, CERCAM, CERS5, CES1,
CES2, CETN2, CETN3, CETN4P, CFAP20DC, CFAP210, CFAP298, CFAP36, CFAP418, CFAP52, CFAP61, CFAP68, CFL1, CHAF1B, CHCHD1, CHCHD10, CHCHD5, CHCHD7, CHD3, CHEK2, CHFR, CHKB, CHKB-CPT1B, CHMP1A, CHMP1B,
CHMP2A, CHMP4A, CHMP4C, CHMP6, CHRNA5, CHST10, CHST12, CHST14, CHTF18, CHUK, CIAO2B, CIAO3, CIB2, CIBAR1, CIBAR1-DT, CIDECP1, CILK1, CIMAP1B, CIRSR, CISD1, CISD3, CIT, CITED2, CITED4, CLBA1,
CLCN2, CLCN4, CLCN6, CLCN7, CLDN12, CLDN20, CLDND2, CLEC16A, CLGN, CLHC1, CLIC4, CLMB, CLN3, CLN5, CLP1, CLPP, CLUHP3, CMC4, CMTR1, CMTR2, CNEP1R1, CNN2, CNNM2, CNNM4, CNOT11,
CNPPD1, CNPY2, CNPY4, CNST, CNTD1, CNTNAP3B, CNTROB, COA3, COA4, COA5, COBL, COG1, COG6, COG7, COLGALT1, COMMD1, COMMD2, COMMD3, COMMD3-BMI1, COMMD4, COMMD6, COMMD7, COMMD8, COMMD9, COMT,
COPE, COPRS, COPS7A, COPS9, COQ10A, COQ3, COQ4, COQ5, COQ6, COQ7, COQ8B, CORO1B, CORO7, CORO7-PAM16, COX14, COX15, COX17, COX5B, COX6B1, COX7C, CPNE3, CPNE4, CPOX, CPPED1, CPS1,
CPSF4, CPT2, CRADD, CREB3, CREBRF, CREG1, CRELD1, CRELD2, CRIP1, CRIPT, CROT, CRTC1, CRY2, CRYL1, CRYM, CSAD, CSRNP2, CST3, CSTPP1, CTBS, CTC1, CTDNEP1, CTNNBIP1, CTNS, CTPS2,
CTR9, CTSC, CTSZ, CTU2, CUEDC2, CUL7, CUL9, CWC15, CWC25, CWF19L2, CXCL1, CXCL2, CXCL3, CXCL5, CXCL8, CXXC1, CYB561A3, CYB561D1, CYB5D1, CYB5R3, CYBA, CYBC1, CYP26B1, CYP2R1, CYP2S1,
CYP4F3, CYREN, CZIB, D2HGDH, DAAM1, DANCR, DAPK2, DAPK3, DARS2, DAZAP2, DBF4B, DBI, DBR1, DBT, DCAF1, DCAF11, DCAF13, DCAF15, DCDC1, DCLRE1B, DCLRE1C, DCP1B, DCPS, DCTN2, DCTN3,
DCTN5, DCTPP1, DCUN1D2, DDAH1, DDHD2, DDIAS, DDIT4, DDN, DDRGK1, DDX12P, DDX19A, DDX28, DDX41, DDX49, DDX51, DDX54, DDX59, DEAF1, DECR1, DECR2, DELE1, DEMA1, DENND10, DENND10P1, DENND2B,
DENND4A, DENND6B, DEPDC5, DERL2, DEXI, DFFB, DGAT1, DGCR6L, DGKE, DGLUCY, DHCR24, DHDDS, DHFR, DHODH, DHPS, DHRS1, DHRS12, DHRS4, DHRS4-AS1, DHRS7, DHRS7B, DHTKD1, DHX30, DHX35, DHX38,
DIMT1, DIPK1B, DIXDC1, DKFZP434A062, DKK1, DLAT, DLG4, DMAC1, DMAC2, DMAP1, DMPK, DMWD, DNAAF1, DNAAF6, DNAAF8, DNAI7, DNAJA1, DNAJB11, DNAJB2, DNAJB9, DNAJC16, DNAJC17, DNAJC27, DNAJC27-AS1, DNAJC8,
DNAJC9, DNAJC9-AS1, DNAL1, DNAL4, DNASE1L1, DNMT3B, DNPEP, DNPH1, DNTTIP1, DOCK4, DOHH, DOK1, DOLK, DOLPP1, DORIP1, DPAGT1, DPCD, DPH1, DPH2, DPH3, DPH6, DPP3, DPP7, DPRXP4, DPY19L2P3,
DPY30, DPYSL2, DPYSL3, DRAM1, DRAP1, DRC10, DRC3, DRC4, DRC8, DRD1, DRG2, DROSHA, DSCC1, DSN1, DSTNP2, DTD1, DTD2, DTL, DTWD1, DTWD2, DTX2, DTX3L, DTYMK, DUS1L, DUS2,
DUS3L, DUSP1, DUSP10, DUSP11, DUSP18, DUSP22, DUSP23, DUSP28, DUSP7, DUSP8, DVL2, DVL3, DXO, DYM, DYNC2H1, DYNC2LI1, DYNLT2, DYNLT2B, DYNLT4, DYRK3, DZANK1, DZIP1L, E2F5, E2F7, E2F8,
E4F1, EAF1, EAPP, EBF1, EBP, ECE2, ECHS1, ECI2, ECSIT, EDC3, EDEM3, EDN2, EDRF1, EEF1A1, EEF1AKMT3, EEF2KMT, EEFSEC, EFCAB11, EFCAB14, EFCAB6, EFEMP1, EFHC1, EFL1, EFNA4, EFR3B,
EHD3, EHD4, EI24, EID1, EID2, EID3, EIF1, EIF1AD, EIF1B, EIF2AK4, EIF2B3, EIF2B5, EIF2D, EIF3D, EIF3G, EIF3I, EIF4EBP2, EIF5A2, ELAC1, ELAVL1, ELF3, ELFN2, ELMOD2, ELMOD3, ELOF1,
ELP1, ELP5, ELP6, EMC1, EMC3, EMC4, EMC6, EME1, EME2, EMG1, EMP3, ENDOG, ENDOV, ENGASE, ENO2, ENO4, ENOX2, ENTPD5, ENTPD7, ENTR1, ENTREP3, EOGT, EOLA1, EOLA2, EP400P1,
EPB41L5, EPG5, EPHB4, EPHX2, EPM2A, ERAL1, ERAP1, ERCC1, ERCC2, ERCC6, ERG28, ERI1, ERI2, ERICH6, ERLIN2, ERLN, ERMAP, ERMARD, ERO1B, ERVK13-1, ESAM, ESF1, ESPL1, ESR2, ESRRA,
ESS2, ESYT1, ETF1, ETFB, ETFDH, ETFRF1, ETHE1, ETV4, EVC2, EVPL, EXD2, EXD3, EXOC3, EXOC3-AS1, EXOC7, EXOG, EXOSC10, EXOSC5, EXOSC6, EXTL2, EZH1, F11R, F2RL2, F8A1, F8A2,
FA2H, FAABTP, FAAP20, FADS3, FAH, FAHD1, FAHD2A, FAIM, FAM110A, FAM114A1, FAM117B, FAM124A, FAM131A, FAM161A, FAM161B, FAM167A, FAM168A, FAM174A, FAM185A, FAM201A, FAM216A, FAM218A, FAM219B, FAM222B, FAM227B,
FAM229B, FAM234A, FAM234B, FAM241A, FAM241B, FAM32A, FAM3A, FAM50A, FAM76A, FAM76B, FAM86DP, FAM86HP, FAM89B, FAM8A1, FANCD2, FANCE, FANCF, FARP1, FARSA, FAS-AS1, FASN, FAU, FBF1, FBLN1, FBN2,
FBRS, FBXL12, FBXL14, FBXL19, FBXL19-AS1, FBXL2, FBXL20, FBXL6, FBXL8, FBXL9P, FBXO16, FBXO2, FBXO24, FBXO3, FBXO4, FBXO43, FBXO44, FBXO48, FBXW9, FCSK, FDPSP2, FDXACB1, FDXR, FECH, FERMT1,
FGB, FGFBP3, FGFR4, FGG, FGGY, FHIP2B, FHL3, FHOD1, FIG4, FIS1, FITM2, FIZ1, FKBP10, FKBP11, FKBP1AP1, FKBP5, FKBP7, FKBP8, FKBP9, FKBPL, FKTN, FLCN, FLJ21408, FLJ30679, FLJ37035,
FLOT2, FLYWCH1, FLYWCH2, FN1, FN3KRP, FOS, FOXC1, FOXD2, FOXL1, FOXM1, FOXRED1, FPGS, FPGT, FPGT-TNNI3K, FRA10AC1, FRAT2, FRG1BP, FRMD5, FRS3, FSIP1, FST, FSTL3, FTH1, FTL, FTSJ1,
FUBP1, FUNDC1, FXN, FXYD5, FZD2, FZD3, FZD8, GAA, GAB2, GABARAP, GABARAPL1, GABARAPL2, GABPA, GADD45B, GALC, GALE, GALM, GALNS, GALNT1, GALNT11, GALT, GAREM2, GARIN5A, GATA3, GATA6,
GATB, GATD3, GBA1, GBA1LP, GBX2, GCA, GCAT, GDAP1, GDE1, GDF11, GDF15, GEMIN6, GEN1, GET1, GET3, GFER, GFM2, GGA1, GGA3, GGACT, GGH, GID4, GIGYF1, GIN1, GINM1,
GINS3, GINS4, GIPC1, GJD3, GK5, GKN1, GLE1, GLI1, GLI4, GLIPR1, GLIPR1L2, GLMN, GLOD4, GLRX5, GLT8D1, GLTP, GLTPD2, GLUD1, GLUL, GLYR1, GM2A, GMDS, GMEB1, GMEB2, GMPPA,
GMPPB, GNAI2, GNAZ, GNG11, GNPDA1, GNPDA2, GNPNAT1, GNPTAB, GNRHR2, GNS, GOLGA1, GOLGA2, GOLPH3L, GON7, GOSR1, GOT1, GPAA1, GPALPP1, GPAM, GPATCH1, GPATCH11, GPATCH3, GPER1, GPHN, GPHRA,
GPHRB, GPKOW, GPN2, GPN3, GPR107, GPR108, GPR135, GPR137, GPR137B, GPR157, GPR161, GPR180, GPR183, GPR21, GPRASP3, GPS1, GPSM1, GPX8, GREM1, GRK3, GRK5, GRN, GSAP, GSDMD, GSN,
GSPT2, GSS, GSTA4, GSTCD, GSTK1, GSTP1, GSTZ1, GTF2F1, GTF2H1, GTF2H2C, GTF2H2C_2, GTF3C3, GTF3C6, GTPBP2, GUF1, GUSBP1, GUSBP11, GYG1, GYG2P1, H1-0, H1-10, H1-10-AS1, H1-2, H1-3, H2AC13,
H2AC15, H2AC25, H2AC4, H2AC7, H2AJ, H2BC10, H2BC13, H2BC15, H2BC18, H2BC26, H2BC7, H3-3B, H3C1, H3C10, H3C4, H3C6, H4C1, H4C11, H4C12, H4C16, H4C2, H4C5, H4C8, H4C9, H6PD,
HABP4, HACD1, HACE1, HACL2, HAGH, HARS1, HARS2, HAS2, HAS2-AS1, HASPIN, HAUS1, HAUS4, HAUS5, HBEGF, HCFC1R1, HCFC2, HCG25, HDAC6, HDAC8, HDDC3, HDGFL2, HDHD3, HDX, HEATR5B, HEATR6,
HEBP1, HEBP2, HECTD3, HELB, HELQ, HEMK1, HEMK2, HERC2, HES1, HES4, HEXB, HEXIM2, HFE, HGSNAT, HIBADH, HIC2, HIGD2A, HIGD2B, HIKESHI, HINFP, HINT2, HIP1, HIP1R, HIRIP3, HIVEP3,
HKDC1, HLA-E, HLTF, HLX, HMGB3, HMGCL, HMGN5, HMMR, HNF1A, HNF1A-AS1, HNRNPA1L2, HOMER1, HOMER3, HOMEZ, HORMAD1, HOTAIRM1, HOXA1, HOXA13, HOXA5, HOXA6, HOXB6, HOXB7, HOXC4, HOXC5, HOXC6,
HOXC8, HOXC9, HPD, HPDL, HPF1, HPS1, HPS4, HPS6, HRAS, HRCT1, HROB, HS1BP3, HSBP1L1, HSCB, HSD11B1L, HSD17B1, HSD17B4, HSD3B7, HSD52, HSDL1, HSPA13, HSPA1L, HSPA2, HSPA8, HSPB1,
HSPBAP1, HSPBP1, HTR1D, HTR7P1, HTRA1, HTRA2, HUS1, HYAL3, HYI, HYOU1, HYPK, IBA57, ID2, ID3, IDH1, IDH3G, IDNK, IDUA, IER5L, IFI35, IFIT5, IFT122, IFT172, IFT20, IFT22,
IFT25, IFT27, IFT38, IFT43, IFT52, IFT54, IFT56, IFT57, IFT88, IFTAP, IGHMBP2, IGSF11, IGSF3, IKBKE, IKBKG, IL10RB, IL11, IL17RC, ILK, IMP4, IMPA1, IMPA2, IMPACT, IMPDH1, ING1,
ING3, ING4, ING5, INO80B, INO80B-WBP1, INO80E, INPP5B, INPP5F, INPP5K, INPPL1, INSIG1, INSL4, INTS1, INTS12, INTS15, INTS2, INTS3, INTS4, INTS7, INTU, IPO13, IQCC, IQCE, IQGAP3, IRAG1-AS1,
IRAK1BP1, IRAK2, IRAK4, IRF2BP1, IRF2BPL, IRF9, IRGQ, IRX5, ISCA2, ISL2, ISOC2, ITFG2, ITGB4, ITPKC, IVD, IZUMO4, JAK2, JAZF1, JAZF1-AS1, JHY, JOSD2, JPH2, JRKL, JUN, JUNB,
JUND, KANK2, KANSL2, KAT14, KAT2A, KAT8, KATNB1, KBTBD7, KCNAB2, KCNF1, KCNK5, KCTD11, KCTD17, KCTD18, KCTD2, KCTD21, KCTD4, KCTD5, KCTD7, KDELR1, KDM1B, KDM4D, KDM5B, KDM5D, KDM6B,
KDM8, KDSR, KGD4, KHDC1, KHNYN, KIAA0319, KIAA0930, KIAA1671, KIF14, KIF16B, KIF24, KIF27, KIFAP3, KIZ, KLC2, KLC4, KLF2, KLF4, KLHDC3, KLHL12, KLHL20, KLHL23, KLHL27, KLHL36, KLHL7,
KMT2D, KMT5C, KRABD3, KRABD4, KRI1, KRT10, KRT10-AS1, KRT18, KRT8, KRTCAP2, KXD1, KYAT3, L3MBTL2, LAGE3, LAMB3, LAMC2, LAMTOR2, LAMTOR4, LANCL1, LAP3, LARGE1, LARP7, LARS2, LAS1L, LCA5,
LCA5L, LCMT1, LCMT2, LDLRAP1, LDOC1, LEKR1, LENG1, LETMD1, LGALS1, LGALS3BP, LGALS8-AS1, LGALSL, LGMN, LIAS, LIF, LIG1, LIMA1, LIMK1, LIMK2, LIN37, LIN52, LINC00102, LINC00111, LINC00115, LINC00173,
LINC00265, LINC00273, LINC00294, LINC00339, LINC00467, LINC00471, LINC00525, LINC00526, LINC01816, LINC02693, LINC02902, LINC02908, LIPA, LIPT1, LLGL1, LLGL2, LMBR1L, LMBRD1, LMF2, LNPK, LOC100128398, LOC100128531, LOC100130451, LOC100130950, LOC100130987,
LOC100132891, LOC100133091, LOC100134368, LOC100270746, LOC100287042, LOC100288069, LOC100288637, LOC100289561, LOC100294362, LOC100379224, LOC100422737, LOC100505549, LOC100505666, LOC100505817, LOC100506083, LOC100506321, LOC100506388, LOC100506469, LOC100506713, LOC100506801, LOC100506844, LOC100507250, LOC100507373, LOC100507462, LOC100507557,
LOC100630923, LOC100652768, LOC113230, LOC148413, LOC150776, LOC153684, LOC220729, LOC257396, LOC283922, LOC284009, LOC285074, LOC339803, LOC339874, LOC344967, LOC374443, LOC389765, LOC399715, LOC400927, LOC439994, LOC440434, LOC441242, LOC554206, LOC642236, LOC642361, LOC642846,
LOC642852, LOC645166, LOC645513, LOC646626, LOC646762, LOC648987, LOC652276, LOC654342, LOC728323, LOC728554, LOC729506, LOC730101, LOC730668, LOC81691, LOH12CR2, LPCAT3, LPCAT4, LPIN3, LRBA, LRCH4, LRFN3, LRFN4, LRP10, LRP3, LRP5,
LRP5L, LRRC41, LRRC42, LRRC45, LRRC46, LRRC49, LRRC75B, LRRIQ3, LRSAM1, LRWD1, LSG1, LSM10, LSM11, LSM7, LTB4R2, LTBP1, LTO1, LY6E, LY6E-DT, LYAR, LYPLA2, LYRM2, LYRM7, LYSET, LYSMD1,
LYST, LZIC, LZTR1, MACROD1, MAD2L1BP, MAFF, MAGEE1, MAGEF1, MAML1, MAML2, MAMLD1, MAN1B1, MAN2A2, MAN2B1, MANBA, MANEAL, MANF, MAP1S, MAP2K2, MAP2K5, MAP2K6, MAP2K7, MAP3K10, MAP3K13, MAP3K7CL,
MAP9, MAPDA, MAPK12, MAPK7, MAPRE2, MARCKSL1, MARK4, MARVELD1, MATCAP1, MATN2, MAZ, MBD1, MBD4, MBLAC1, MBOAT7, MCAT, MCCC1, MCEE, MCM2, MCM8, MCRIP1, MCRIP2, MCRS1, MCUB, MDH1,
MDN1, MDP1, MEA1, MEAK7, MECR, MED11, MED12, MED16, MED18, MED23, MED24, MED25, MED8, MEG3, MEGF8, MEIS3, MELTF, MEN1, MEST, MESTIT1, METAP1D, METTL1, METTL14, METTL16, METTL17,
METTL22, METTL25, METTL26, METTL27, METTL2A, METTL2B, METTL6, MEX3A, MEX3B, MEX3D, MFAP1, MFSD1, MFSD6, MFSD8, MGC72080, MGST2, MIA3, MIB2, MICAL1, MICAL2, MICOS13, MICU2, MIDN, MIEF2, MIEN1,
MIER3, MIF, MIF4GD, MIGA2, MIIP, MINDY1, MINDY4, MINPP1, MIPEP, MIPOL1, MIR1-2, MIR1182, MIR1184-1, MIR1184-2, MIR1184-3, MIR1205, MIR1236, MIR1248, MIR1249, MIR1260B, MIR1277, MIR1278, MIR1282, MIR1307, MIR130A,
MIR1343, MIR1469, MIR1537, MIR1539, MIR186, MIR1914, MIR192, MIR194-1, MIR194-2, MIR215, MIR22, MIR22HG, MIR26B, MIR3122, MIR3129, MIR3136, MIR3146, MIR3177, MIR3180-5, MIR3188, MIR3189, MIR3190, MIR3191, MIR3192, MIR3198-1,
MIR320A, MIR324, MIR326, MIR330, MIR3609, MIR3615, MIR3648-1, MIR3656, MIR3687-1, MIR3928, MIR3939, MIR3944, MIR424, MIR4254, MIR4312, MIR4426, MIR4449, MIR4458, MIR4513, MIR4516, MIR4519, MIR4521, MIR4646, MIR4653, MIR4657,
MIR4658, MIR4664, MIR4667, MIR4678, MIR4683, MIR4707, MIR4721, MIR4727, MIR4740, MIR4745, MIR4749, MIR4756, MIR4757, MIR4784, MIR491, MIR503, MIR550A2, MIR550A3, MIR564, MIR570, MIR574, MIR627, MIR644A, MIR663B, MIR762,
MIR92B, MIR935, MIR937, MIR941-1, MIR941-2, MIR941-3, MIR941-4, MIRLET7A1, MIRLET7F1, MIS12, MISO1, MISP, MITD1, MKNK1, MKNK2, MLF2, MLKL, MLLT11, MLLT6, MLST8, MLYCD, MMAA, MMAB, MMGT1, MMP17,
MMUT, MNX1, MOAP1, MOB1B, MOB3A, MOB3B, MOB3C, MOCOS, MOCS2, MOGS, MOK, MON1B, MORC2, MORN4, MOSPD1, MOV10, MPG, MPHOSPH10, MPI, MPP3, MPPE1, MREG, MRFAP1, MRGBP, MRI1
